# proteasome complex

Organism: Candidozyma auris
Source: Gene Ontology annotations
Aspect: cellular component
Evidence codes: IEA electronic annotation

A large multisubunit complex which catalyzes protein degradation, found in eukaryotes, archaea and some bacteria. In eukaryotes, this complex consists of the barrel shaped proteasome core complex and one or two associated proteins or complexes that act in regulating entry into or exit from the core.

Genes annotated directly: part of, IEA (5):
B9J08_000323, B9J08_001783, B9J08_003669, B9J08_005445, CJI97_003744

Further genes annotated to more specific terms (32):
B9J08_002406, CJI97_001811, B9J08_002430, B9J08_001477, B9J08_005129, B9J08_002568, CJI97_001127, CJI97_003509, B9J08_000063, CJI97_002095, CJI97_004949, B9J08_002767, CJI97_002822, CJI97_000069, CJI97_001198, B9J08_004705, CJI97_003859, CJI97_002112, CJI97_001950, B9J08_003787, B9J08_000275, CJI97_000276, B9J08_002851, B9J08_001406, B9J08_002550,
B9J08_003435, B9J08_002268, CJI97_005213, B9J08_001222, B9J08_004503, CJI97_002907, B9J08_001085

Identifier: GO:0000502
Synonyms: proteasome
Parent terms: is a intracellular protein-containing complex; is a endopeptidase complex
Child terms with annotated genes: proteasome core complex (28); proteasome accessory complex (4)
